Transcription factor: THRA (thyroid hormone receptor alpha)
Species: Homo sapiens
Database: ChEA3 tissue library, brain
Content: genes co-expressed with the factor in samples of this tissue

Co-expressed genes (300):
DLG4, KCNJ9, GABBR1, CBX7, NCDN, SIRPA, PHYHIP, FAIM2, SEPTIN5, JPH4, SCAMP5, NDRG2, MINK1, CPLX2, PACSIN1, FKBP8, BRSK1, TMEM151B, SYNGR1, IQSEC3, EEF1A2, CLSTN1, APBB1, DMTN, JPH3,
TPPP, RP5-1187M17.10, SLC8A2, PDZD4, MAPK8IP3, GNAO1, TOM1L2, PPP2R5B, TLE5, NDRG4, SPOCK2, FBXO41, SLC6A1, IQSEC2, SLC6A17, SLC12A5, ATP6V1G2, GRK2, STX1B, SNPH, PPP2R2C, RUNDC3A, GAS7, CLSTN3, FAM131B,
PSD, MTSS2, CNTNAP1, KCNAB2, DNAJB2, KIFC2, KNDC1, SLC22A17, PTK2B, NFIX, WBP2, IGSF8, KLC2, ALDOC, GDI1, HCN2, DNM1, LYNX1, SH3GL2, ATP1A3, ATP1A1, KIF1A, DIRAS1, KIAA0513, NCS1,
TEF, PPP1R16B, CAMK2B, HPCAL4, CAMTA2, SLC17A7, NRXN2, ENO2, MEF2D, ADORA1, CPE, FBXL16, ABTB1, SPRYD3, RAP1GAP, ITPK1, ARHGEF25, GOLGA7B, ADAM11, NEURL1, COBL, MAPK8IP1, FAM107A, SYP, NPTX1,
STXBP1, MAPRE3, TUBB4A, TMEM59L, ASPNAT, GPR162, KIF5A, PRNP, MAP3K10, DGKZ, PPP1R9B, UNC5A, SYN1, NPTXR, SV2A, RASGRF1, PRKAR1B, RPH3A, CAMKK2, SNAP91, IQSEC1, OGDHL, CTSF, GABARAPL1, SLC6A7,
GABRD, SPTBN2, PITPNM3, ZBTB4, TNK2, CLIP3, PRKCG, KLF9, ST6GALNAC6, PIP5K1C, SYN2, B3GAT1, PSD2, GIT1, LGI3, ARF3, GRAMD1B, SCN2B, KCNC3, HR, MGLL, CEP170B, RNF112, TMCC2, MAPK8IP2,
KCNK1, B4GAT1, ITM2C, CALM3, DKK3, PPP3R1, ATP1A2, RAB3A, ARHGAP23, CDH22, APLP1, SCN1B, PI4KA, NR1D1, SLC25A23, HTR5A, AC255361.1, SRCIN1, MCF2L, SNCB, RAP1GAP2, PPFIA3, ARHGEF4, AGAP2, PRKCZ,
CA11, ABCA2, ADGRB2, CRY2, MADD, GRIN2C, NGEF, ZBTB47, SYT7, BCL2L2, CAMKK1, SHISA4, PRRT1, DLGAP3, RUSC2, ABHD8, DNAJC5, ATP2B2, AGAP3, LMTK3, PRRT2, TOLLIP, YWHAH, PEA15, AIFM3,
PPP1R1B, HPCA, SHANK1, EPB41L1, PPFIA4, CD99L2, CLIP2, ZER1, ADGRL1, LMTK1, TNFSF12, RAB6B, CACNA1I, ABR, DDN, RTN1, JADE2, DCTN1, NIPAL3, TTBK1, ATP6V0A1, PLEKHB1, PLEKHM2, SULT4A1, YPEL3,
GPRC5B, RAB11FIP4, AJM1, GNG7, NYAP1, GRIN1, GRINA, PNMA8B, FBXO44, SOWAHA, ATP2B3, SYNPO, CAMK2A, CADM3, RIMS3, KLHDC3, FAM163B, RHOB, KCNIP2, CKMT1B, BSN, HID1, MT-ND3, DAB2IP, NDRG1,
ATP1B2, SNAP25, ATN1, ACO2, MT-ND2, MAPT, SEMA3G, SEPTIN4, GALNT9, SPOCK1, TUBA4A, NDFIP1, PDE2A, EPHB6, FXYD1, MGAT3, NRN1, FOXO4, NAPA, ANKH, ATP6V0E2, CEND1, STMN3, SUN2, ABCA3,
KCNJ10, TMEM63C, CRTC1, NXPH3, BEGAIN, RGS11, SPTB, ATP2A2, MLLT6, RASD2, BIN1, SEPTIN8, ADAP1, MTURN, KCTD2, HDAC5, PANX2, DIRAS2, SLC60A1, MAP4, CRYM, RAPGEFL1, RIMS4, PTGDS, CDK18
